hydrogen peroxide catabolic process
Arabidopsis thaliana, Gene Ontology annotations

The chemical reactions and pathways resulting in the breakdown of hydrogen peroxide (H2O2).

Identifier: GO:0042744
Synonyms: H2O2 catabolic process; hydrogen peroxide breakdown; hydrogen peroxide catabolism; hydrogen peroxide degradation
Parent terms: is a catabolic process; is a hydrogen peroxide metabolic process
Child terms with annotated genes: ascorbate glutathione cycle (5)
Aspect: biological process
Evidence codes: IBA biological aspect of ancestor; IEA electronic annotation; IGI genetic interaction; IMP mutant phenotype; TAS traceable author statement

Genes annotated directly (6):
- MDAR4 (monodehydroascorbate reductase 4): acts upstream of or within, TAS PMID:16146528; IMP PMID:17449810
- APX1 (ascorbate peroxidase 1): acts upstream of or within, IMP PMID:15608336 | involved in, IBA
- CAT1 (catalase 1): acts upstream of or within, IGI with CAT3 PMID:21665322 | involved in, IBA
- CAT3: acts upstream of or within, IGI with CAT1 PMID:21665322; TAS PMID:8819328 | involved in, IBA
- NTRC (NADPH-dependent thioredoxin reductase C): acts upstream of or within, IMP PMID:16891402
- MDAR1 (monodehydroascorbate reductase 1): acts upstream of or within, TAS PMID:16146528

Genes annotated directly: involved in, IEA (73):
- AT1G05240 (Peroxidase superfamily protein)
- AT1G05250 (Peroxidase superfamily protein)
- AT1G14550 (Peroxidase superfamily protein)
- AT1G24110 (Peroxidase superfamily protein)
- AT1G30870 (Peroxidase superfamily protein)
- AT1G34510 (Peroxidase superfamily protein)
- AT1G44970 (Peroxidase superfamily protein)
- AT1G49570 (Peroxidase superfamily protein)
- AT1G68850 (Peroxidase superfamily protein)
- AT1G71695 (Peroxidase superfamily protein)
- AT1G77100 (peroxidase superfamily protein)
- AT2G18140 (Peroxidase superfamily protein)
- AT2G18150 (Peroxidase superfamily protein)
- AT2G18980 (Peroxidase superfamily protein)
- AT2G22420 (Peroxidase superfamily protein)
- AT2G24800 (Peroxidase superfamily protein)
- AT2G34060 (Peroxidase superfamily protein)
- AT2G35380 (Peroxidase superfamily protein)
- AT2G37130 (Peroxidase superfamily protein)
- AT2G38380 (Peroxidase superfamily protein)
- AT2G38390 (Peroxidase superfamily protein)
- AT2G39040 (Peroxidase superfamily protein)
- AT2G41480 (peroxidase superfamily protein)
- AT2G43480 (Peroxidase superfamily protein)
- AT3G01190 (Peroxidase superfamily protein)
- AT3G03670 (Peroxidase superfamily protein)
- AT3G17070 (Peroxidase family protein)
- AT3G21770 (Peroxidase superfamily protein)
- AT3G28200 (Peroxidase superfamily protein)
- AT3G32980 (Peroxidase superfamily protein)
- AT3G49960 (Peroxidase superfamily protein)
- AT3G50990 (Peroxidase superfamily protein)
- AT4G08780 (Peroxidase superfamily protein)
- AT4G11290 (Peroxidase superfamily protein)
- AT4G16270 (peroxidase superfamily protein)
- AT4G17690 (Peroxidase superfamily protein)
- AT4G25980 (peroxidase superfamily protein)
- AT4G26010 (Peroxidase superfamily protein)
- AT4G30170 (Peroxidase family protein)
- AT4G31760 (peroxidase superfamily protein)
- AT4G33420 (Peroxidase superfamily protein)
- AT4G33870 (Peroxidase superfamily protein)
- AT4G36430 (Peroxidase superfamily protein)
- AT4G37520 (Peroxidase superfamily protein)
- AT4G37530 (Peroxidase superfamily protein)
- AT5G06730 (Peroxidase superfamily protein)
- AT5G14130 (Peroxidase superfamily protein)
- AT5G15180 (Peroxidase superfamily protein)
- AT5G17820 (Peroxidase superfamily protein)
- AT5G19880 (Peroxidase superfamily protein)
- AT5G19890 (Peroxidase superfamily protein)
- AT5G24070 (Peroxidase superfamily protein)
- AT5G39580 (Peroxidase superfamily protein)
- AT5G40150 (Peroxidase superfamily protein)
- AT5G47000 (Peroxidase superfamily protein)
- AT5G51890 (Peroxidase superfamily protein)
- AT5G58390 (Peroxidase superfamily protein)
- AT5G58400 (Peroxidase superfamily protein)
- AT5G64100 (Peroxidase superfamily protein)
- AT5G64110 (Peroxidase superfamily protein)
- AT5G64120 (Peroxidase superfamily protein)
- AT5G66390 (Peroxidase superfamily protein)
- PA2 (peroxidase 2)
- PER4 (Peroxidase superfamily protein)
- PER64 (Peroxidase superfamily protein)
- Prx37 (Peroxidase superfamily protein)
- PRX52 (Peroxidase superfamily protein)
- PRXCA (peroxidase CA)
- PRXCB (peroxidase CB)
- PRXR1 (Peroxidase superfamily protein)
- RCI3 (Peroxidase superfamily protein)
- RHS18 (root hair specific 18)
- RHS19 (root hair specific 19)

Genes annotated directly: involved in, IBA (16):
2-Cys Prx B, APX2, APX3, APX5, APX6, AT1G60740, AT1G65990, AT3G11630, AT3G52960, CAT2, PRXIIF, SAPX, TAPX, TL29, TPX1, TPX2

Further genes annotated to more specific terms (5):
AT1G19550 AT5G36270 DHAR1 DHAR2 DHAR3
